Gene set: PMC10363146-41598 2023 38681 MOESM1 ESM.pdf-381-DCLK1 DCLK1
Species: Homo sapiens
Database: Enrichr library Rummagene kinases
Study: PMC10363146
Set type: gene sets mined from supplementary tables of open-access papers
Resource: https://rummagene.com/

Genes (27):
- ARF6 (ARF GTPase 6)
- CLDN6 (claudin 6)
- DACT1 (dishevelled binding antagonist of beta catenin 1)
- DLC1 (DLC1 Rho GTPase activating protein)
- DTX3L (deltex E3 ubiquitin ligase 3L)
- FSTL3 (follistatin like 3)
- GDF5 (growth differentiation factor 5)
- INHBB (inhibin subunit beta B)
- ISG20 (interferon stimulated exonuclease gene 20)
- LHFPL2 (LHFPL tetraspan subfamily member 2)
- MCEMP1 (mast cell expressed membrane protein 1)
- MEFV (MEFV innate immunity regulator, pyrin)
- MMP25 (matrix metallopeptidase 25)
- OSMR (oncostatin M receptor)
- RND1 (Rho family GTPase 1)
- SELL (selectin L)
- SHC1 (SHC adaptor protein 1)
- SIGLEC14 (sialic acid binding Ig like lectin 14)
- SIGLEC5 (sialic acid binding Ig like lectin 5)
- SLC2A14 (solute carrier family 2 member 14)
- SLC2A3 (solute carrier family 2 member 3)
- SPHK1 (sphingosine kinase 1)
- STEAP4 (STEAP4 metalloreductase)
- STK17B (serine/threonine kinase 17b)
- STX11 (syntaxin 11)
- TICAM1 (TIR domain containing adaptor molecule 1)
- TP53BP2 (tumor protein p53 binding protein 2)
